tRNA wobble base 5-methoxycarbonylmethyl-2-thiouridinylation
Bos taurus, Gene Ontology annotations

The process whereby a wobble base uridine residue in a tRNA is modified to 5-methoxycarbonylmethyl-2-thiouridine.

Identifier: GO:0002926
Synonyms: mcm5 modification; mcm5s2U34 biosynthesis; tRNA wobble base 5-methoxycarbonylmethyl-2-thiouridine biosynthesis
Parent terms: is a tRNA wobble uridine modification
Aspect: biological process
Evidence codes: IBA biological aspect of ancestor; ISS sequence or structural similarity

Genes annotated directly (2):
- DPH3 (diphthamide biosynthesis 3): involved in, ISS
- ELP3 (elongator acetyltransferase complex subunit 3): involved in, IBA
